Organism: Homo sapiens
Source: DISEASES (Jensen lab), knowledge channel; confidence from 1 to 5

Genes annotated directly (1):
- TGFBI (transforming growth factor beta induced): confidence 4, AmyCo

Term: granular corneal dystrophy
An epithelial-stromal TGFBI dystrophy that is characterized by progressive accumulation of deposits within the layers of the cornea.
Identifier: DOID:12318
Parent terms: is a autosomal dominant disease; is a epithelial-stromal TGFBI dystrophy
Child terms with annotated genes: granular corneal dystrophy 2 (1)
